# cytidylate cyclase activity

Organism: Mus musculus
Source: Gene Ontology annotations
Aspect: molecular function
Evidence codes: IEA electronic annotation; ISO sequence orthology

Catalysis of the reaction: CTP = 3',5'-cyclic CMP + diphosphate + H+.

Genes annotated directly (2):
- Gucy1a1 (guanylate cyclase 1, soluble, alpha 1): contributes to, ISO
- Gucy1b1 (guanylate cyclase 1, soluble, beta 1): contributes to, ISO; IEA

Identifier: GO:0047805
Parent terms: is a cyclase activity; is a phosphorus-oxygen lyase activity
